# dense body

Organism: Mus musculus
Source: Gene Ontology annotations
Aspect: cellular component
Evidence codes: IDA direct assay; ISO sequence orthology; ISS sequence or structural similarity

An electron dense body which may contain granules.

Genes annotated directly (7):
- Actb (actin, beta): located in, ISS
- Actg1 (actin, gamma, cytoplasmic 1): located in, ISS
- Piwil1 (piwi-like RNA-mediated gene silencing 1): located in, IDA PMID:21539824
- Piwil2 (piwi-like RNA-mediated gene silencing 2): located in, IDA PMID:21539824
- Snd1 (staphylococcal nuclease and tudor domain containing 1): located in, IDA PMID:23571754
- Sybu (syntabulin (syntaxin-interacting)): located in, ISO PMID:22975310
- Trf (transferrin): located in, ISO PMID:21266579

Identifier: GO:0097433
Parent terms: is a cellular anatomical structure; part of cytoplasm
